Organism: Homo sapiens
Source: Harmonizome dataset GAD Gene-Disease Associations
Set type: disease
Association: gene-disease associations curated from genetic association studies
Measurement: genetic association by data aggregation from genome-wide association and other genetic association studies

Genes (63):
GPC6, CSMD1, MCM10, NKAIN2, PPEF2, PALLD, HFE, HK1, HPCAL1, SERGEF, EPB41L2, DMD, SNX29, NEDD1, CHN2, PTPRD, TFR2, CAMK1D, TAFA5, IFTAP, SH2B3, CELF5, CWC22, NALF1, ALX4,
RAG1, PRKCE, CMTM8, PRKAG2, MECOM, ACOXL, RFX8, ATXN2, MACROD2, EML6, GRIK4, NRG1, CAMKMT, DPP6, ERG, IL17A, PHTF2, HBS1L, DLGAP1, CFAP299, PHACTR2, FRAS1, CACNA1C, EXT2, CASP3,
PACRG, BABAM2, MAP3K8, MYB, WDR7, ESRRB, CSF3R, MEGF10, TMPRSS6, GALNS, PLCXD2, SOX5, AGPAT4

Gene set: hematocrit
The volume of packed RED BLOOD CELLS in a blood specimen. The volume is measured by centrifugation in a tube with graduated markings, or with automated blood cell counters. It is an indicator of erythrocyte status in disease. For example, ANEMIA shows a low value; POLYCYTHEMIA, a high value. (Experimental Factor Ontology, EFO_0004348)
